Transcription factor: ZNF251 (zinc finger protein 251)
Species: Homo sapiens
Database: ChEA3 tissue library, heart
Content: genes co-expressed with the factor in samples of this tissue

Co-expressed genes (300):
STX16, TTLL3, LENG8, AHSA2P, SEC31B, SUPT7L, APBB3, TTC14, ARGLU1, STRADA, PAN2, DDX5, MICU1, C15orf62, FAM193B, TTC31, KCTD7, GOLGA1, ZC3H7A, NELFCD, HGSNAT, CMTR1, ZNF862, TNFRSF25, NSUN5P1,
UBE2G2, KHDC4, FAM156A, ZNF224, LMBR1L, ARHGEF7, RAB5A, PILRB, NUB1, NRBP2, RABGEF1, USP4, ACCS, TMEM131, CAPRIN2, TRAF1, ZNF276, PIAS3, ARHGEF10, CRYGS, TCHP, TSSK3, NARS1, DPH7, BSDC1,
MBD1, RAB5B, LUC7L3, LY6G5B, SLC2A11, GOLGA8B, RBM22, AP3M2, WASH2P, FBXO9, ACAD11, ADIPOR2, ERCC3, METAP1D, IFFO1, KIAA0319L, DDX42, PLEKHG5, MBTPS1, ECHDC2, ZDHHC6, ALDH9A1, BBS2, ARNT, STARD3,
CWC25, CPSF7, RABL2B, IKBKB, PNISR, INO80E, MZF1, PIGG, PHLDB1, UBP1, BIVM, SRSF5, FAM219B, GOLGA2, SCP2, CAMKK2, TRIM3, MBD6, ZFAND5, NDEL1, PPIP5K1, GGT7, SNX1, VPS39, CDK5RAP3,
RXRB, TMEM80, RANBP10, PPIL2, FBXO7, PARP6, FAXDC2, ZNF783, OGT, PPWD1, RNF146, HDAC7, OXSR1, ZSCAN26, VAMP1, IPO8, RBM6, KLC1, UPF3A, MSL1, ZRANB2, ILKAP, CTSO, DDHD2, FAM8A1,
ZNF266, OCIAD1, MTMR9LP, PPP1R21, POLG2, RP4-800G7.2, ADH5, KCTD18, TBC1D17, GCLC, EMC2, SIN3B, PRMT2, GRIPAP1, RP13-104F24.1, STX7, FLCN, CCNL2, DCAF8, CAPZB, ACAD8, USP40, ENDOV, PRPF38B, GABBR1,
ODR4, C5orf15, PCMTD2, MTHFSD, ASIC3, MPHOSPH8, SUGP2, NT5C2, UBE2H, ZFC3H1, ANAPC5, IFT27, WDR48, SAXO4, TJAP1, NAXD, IFT172, SCFD1, OSBP, VPS26B, MPV17, ENOSF1, ABITRAM, POLM, NAPB,
ZNF692, INTS3, GNRH1, DCAF5, RALGDS, EXOC1, WDR59, ATG16L2, RNF170, NDFIP1, FAM229A, OSBPL2, PKP4, LUC7L, GIGYF1, BDH2, APPL2, PSMD6, NRDC, ORMDL1, ERCC5, VPS26A, CLK2, TMEM230, ARHGAP17,
ENTPD5, JMJD7-PLA2G4B, PAFAH2, TRAPPC6B, VAMP3, SEC24B, BTN2A1, APP, CTAGE7P, PCYOX1, SLC25A36, DPH1, ADAM33, SPRED2, CYTH3, GPATCH8, TIAL1, PIGF, ZMYND11, PPP3R1, UNC50, KAT2A, MTRF1, SEC24C, PTPN12,
GOPC, TBC1D20, GDI1, PPOX, IARS2, TMED10, STXBP3, TENT2, TNPO2, CLINT1, NAPEPLD, VPS45, EIF5, C6orf89, GAK, TNRC6A, DDX24, MAPK8IP3, COPS2, OSGEP, OXA1L, SERINC1, SYVN1, DXO, CTNNA1,
TUBG2, CTR9, SLC35A1, HPS4, LCAT, CHKB, ZNF577, ZDHHC5, RABEP1, FKBP15, AZI2, TMEM198B, RP13-104F24.3, SEC23IP, RECQL5, PHF10, TRIM26, BABAM2, FAN1, ACBD4, YTHDC1, EZH1, MYL5, ATG14, TGOLN2,
MAPK3, PEX12, COPS5, TAF1C, AC093838.4, HNRNPUL2, BECN1, OGA, INPP5E, RABL3, DAP3, NIPAL2, MAP3K7, STAT2, HBP1, SNAPC3, UBAP1, NPHP3, GLT8D1, TMEM175, ABCA11P, ZFYVE21, LEPROT, GINM1, CREBL2
